Organism: Rattus norvegicus
Source: Gene Ontology annotations
Aspect: biological process
Evidence codes: IBA biological aspect of ancestor; IMP mutant phenotype; ISO sequence orthology

Genes annotated directly (2):
- Il12b (interleukin 12B): involved in, IMP PMID:14960310
- Ifna1 (interferon, alpha 1): acts upstream of or within, ISO | involved in, IBA

Genes annotated directly: involved in, IBA (9):
Ifne Cd244l1 Ifna4 LOC120103158 Ifna5 LOC120103159 Ifna4l1 Ifnk Ifnb1

Further genes annotated to more specific terms (8):
- Stx11 (syntaxin 11)
- Vamp7 (vesicle-associated membrane protein 7)
- Fcgr3a (Fc gamma receptor 3A)
- Rab27a (RAB27A, member RAS oncogene family)
- Unc13d (unc-13 homolog D)
- Kctd9 (potassium channel tetramerization domain containing 9)
- Coro1a (coronin 1A)
- Nkg7 (natural killer cell granule protein 7)

GO term: natural killer cell activation involved in immune response
The change in morphology and behavior of a natural killer cell resulting from exposure a cytokine, chemokine, cellular ligand, or soluble factor, leading to the initiation or perpetuation of an immune response.
Identifier: GO:0002323
Parent terms: is a lymphocyte activation involved in immune response; is a natural killer cell activation; part of innate immune response
Child terms with annotated genes: natural killer cell degranulation (8)
